regulation of epidermal growth factor receptor signaling pathway (GO:0042058)
Danio rerio, FishEnrichr library GO Biological Process GeneRIF Predicted zscore

Set type: genes predicted for the term from their co-expression with genes already linked to it

Genes (42):
abcc6a abrab bmp3 ccdc80 crb3a csrp1a draxina egfra egr1 entpd5a f10 fn1b fosl2 guca1ab.1 igf2b igfbp3 ihhb il4r.1 il6st ldb2a loxl3b lrp5 ltbp3 mtf1 mul2
opn4.1 pdgfrb pdha1b pdlim5a robo4 scube1 sdc2 serpine1 shha shhb sim1a smad3a smad7 sparc tgfb1a tnfrsf1a twsg1a
